# positive regulation of vasculature development

Organism: Macaca mulatta
Source: Gene Ontology annotations
Aspect: biological process
Evidence codes: IEA electronic annotation

Any process that activates or increases the frequency, rate or extent of vasculature development.

Genes annotated directly (3):
- CXCR4 (C-X-C motif chemokine receptor 4): involved in, IEA
- TGFBR1 (transforming growth factor beta receptor 1): involved in, IEA
- TGFB1 (transforming growth factor beta 1): involved in, IEA

Further genes annotated to more specific terms (113):
A0A1D5R8D2 ABL1 AGO2 AKT3 ANGPT4 ANGPTL3 ANXA3 APLNR BMPER BRCA1 BTG1 C3 C3AR1 C5 C5AR1 CCBE1 CCL11 CCR3 CD34 CD40 CDH5 CHI3L1 CHRNA7 CLIC3 CTNNB1
CXCL8 CYP1B1 DLL1 DSG2 ECM1 EMC10 EMILIN1 EMILIN2 EMP2 EPHA1 ETS1 F3 FGF1 FGF18 FGF2 FLT1 FOXC2 FUT1 GAB1 GATA2 GATA4 GATA6 GDF2 GREM1 GRN
HIF1A HIPK2 HK2 HMOX1 HSPB1 HSPB6 HYAL1 IL10 IL1A IL1B ISL1 ITGA5 ITGAD ITGB1 ITGB8 JAK1 JCAD JMJD8 JUP KDR KLF4 LRG1 MDK MTDH MYDGF
NINJ1 NODAL NOS3 PAK4 PDPK1 PIK3R6 PLCG1 PRKCA PRKCB PRKD1 PRKD2 PTGIS PTK2B RAMP2 RAPGEF3 RRAS SERPINE1 SFRP2 SIRT1 SIRT6 SMAD1 SMOC2 SP1 SPHK1 TEK
TGM2 THBS1 TIE1 TLR3 TMIGD2 TNN VEGFA VEGFC WNK1 WNT5A XBP1 ZC3H12A ZNF304

Identifier: GO:1904018
Synonyms: up regulation of vasculature development; up-regulation of vasculature development; upregulation of vasculature development
Parent terms: is a positive regulation of developmental process; is a positive regulation of multicellular organismal process; is a regulation of vasculature development
Regulates: positively regulates vasculature development
Child terms with annotated genes: positive regulation of angiogenesis (113)
